# ZNF554 (zinc finger protein 554)

Organism: Homo sapiens
Source: ChEA3 tissue library, skin
Content: genes co-expressed with the factor in samples of this tissue

Co-expressed genes (300):
CA5A, USHBP1, ZNF713, ZNF556, PDE4C, ZBTB8B, TSLIG3C, PTGES3L, C5AR2, ZNF774, TRIM73, MORN3, ZNF383, LRRC74B, MOBP, SAG, PLEKHD1, SPIRE2, HCAR1, SCIMP, NPFFR1, HAMP, TCF23, RP11-15G8.1, RP11-307A17.2,
FRRS1L, OR7D2, MRPS17P1, SLC26A8, CTD-2521M24.4, FCAR, RP11-111M22.2, IZUMO2, IL12RB1, MOGAT3, RASGRP3, CTB-134H23.3, SIGLEC10, ZNF99, ZBTB8A, ATP1A4, SLC13A5, ADGRD2, MPLKIP, SPIB, ZNF382, FFAR2, NCMAP, CEACAM22P, CTRC,
TMEM266, ABHD1, MEFV, KIR3DX1, ACBD7, CRX, RP11-586D19.1, ZNF793, MYH7B, CCL16, TERB1, NMNAT1, DACT3, RNFT2, WDR31, MAP3K15, AC110926.4, CFAP74, RPLP0P2, F2RL3, CYP1A2, ZNF674, FER1L5, TMEM213, PDZD7,
SLC36A2, UPB1, BCL2L15, ST18, GP2, CTC-281F24.3, GTF2IRD2, PRR19, ZNF766, NLRP12, MYT1L, ZNF785, RP11-286N22.8, ZNF891, ZNF665, CDC20B, ASB18, KIF6, NIBAN3, C2orf81, SLC35E3, SLC28A2, PPP5D1P, SSTR2, RP4-701O16.5,
TPTE2P2, AP4S1, TMEM105, CLNK, CCDC27, GEMIN6, KCNG4, AP006285.1, AP006285.2, NKAP, SLC19A3, PSPN, RP5-1000K24.2, FBXL18, TMEM191C, CCNB3P1, CATSPERG, TMEM130, C2orf92, AC016712.1, RP11-169L17.3, DAND5, KB-1980E6.2, BCL2L14, AC073065.3,
METTL2B, GSG1, CDH7, CLN3, FAM227A, TLCD2, FFAR4, FN3K, YWHAQP5, IDO2, CCDC198, SVOP, RP11-347C12.3, PDCD6IPP2, PTCHD1, ZNF169, OR51E2, CFAP92, PKD1L2, KLB, RP11-77H9.1, SLC11A1, EFCAB11, CHRNA7, DRAXIN,
STMND1, ACSL6, RBM22P2, BEND2, SYT5, NUGGC, RP11-44F14.1, UNC13C, SPACA6, SULT2A1, IAPP, AC156455.2, SULT1C2, NEK5, MTFMT, CTCFL, SLC29A4, CHST6, FAM221A, RP11-624J6.2, LINC03042, SMIM31, ZDHHC24, WDR97, DDX25,
DIRAS2, CMB9-22P13.1, MTCO1P25, LGSN, TLCD3B, WNT9B, RPS6P20, LRRC57, A1BG, PABIR3, RP11-270M14.1, IYD, RHBG, RP5-859M6.1, P2RX5-TAX1BP3, KCNK3, RP11-229P13.2, HMGB1P8, SV2C, HAP1, CFAP97D1, RIMS2, ZNF829, TMEM78, SRARP,
TMEM145, RP11-346I3.2, SLC52A1, XKR4, DGKB, PRAM1, ZNF844, ZNF396, MCF2L2, AC074019.2, SPMIP5, CYP3A43, POLN, C9orf85, VSIG1, RP11-809N15.3, CIBAR1P2, SCN3B, ANKRD62, RP11-583F2.1, RP11-566K19.12, COX6B2, RP11-58E21.1, RP11-1016B18.1, SLC25A16,
AICDA, TIPE1, RP11-124D2.7, ZNF835, AARD, EYS, ZIM3, CABP4, KCNA7, ART4, MEIOC, HRH4, ELOCP33, PKD2L2, CHST12, ABCC6, RP11-153I24.5, ZNF620, ARL11, AGXT, IZUMO1, CRPPA, BNIP3P28, AGBL4, RP11-339B9.1,
C5AR1, TOGARAM2, GFI1B, AC009967.3, RP3-499B10.3, MSANTD1, OLA1P2, LY9, PNLIPRP1, GPR82, GALR1, CREG2, TMEM192, OLA1P3, ZNF716, ZNF843, RPS6KA5, TMC2, CNR2, RP11-153M7.3, MRLN, DNAJC5B, LINC02210, C6orf141, AC111200.2,
C8orf34, FBXW10, LILRB1, CCDC62, RP11-231P20.2, PRR27, TTC16, LAIR1, ICOSLG, ADAM29, FAM9C, CHRNB4, NWD1, LRTOMT, HINFP, GRM6, ZNF506, CAPS, DFFB, RP1-217P22.2, HDIP1, CDH18, MAPT, VENTXP4, PRND
